# ZNF300 (zinc finger protein 300)

Organism: Homo sapiens
Source: ChEA3 tissue library, skin
Content: genes co-expressed with the factor in samples of this tissue

Co-expressed genes (300):
AC087499.9, PLAC1, RP11-493G17.4, ATP8B3, RP11-24B13.2, ASNSP4, RP5-849H19.2, NOP56P3, UBE2Q2P4Y, UBE2Q2P5Y, RP11-403N16.5, AC007790.4, CEP164P1, AC005480.1, AC073410.1, RP11-673D15.8, TAS2R43, RP11-649E7.8, GEMIN8, EEF1A1P41, LLPHP1, SLC36A1, CERKL, SCAPER, RP5-1041C10.3,
HMGN3P1, NFRKB, RP3-403A15.5, CH17-262O2.2, RP11-211A18.2, GHR, CBR3, NAXE, TRPC6, CYCSP11, NSUN3, MINPP1, KLHL27, ZNF655, ATP5PBP1, TRUB2, AC159540.14, RP11-359M6.2, USP32, MAPRE2, PRDM4, LRRC34, LRR1, RPS4XP23, DGKH,
CPAP, CCDC138, ABCA17P, FNTA, TXNP6, CTD-2206G10.2, TANGO6, HSPE1P16, RPS26P21, KIF20B, CTC-559E9.13, NMB, CTD-2503O16.1, SETP7, CENATAC, SMURF2P1, KCNH1, CDYL, EXOSC8, SACK1D, COX17P1, KIF28P, RP11-395M19.1, MOSPD1, MGARP,
LCORL, CASP8AP2, POP1, TPM3P9, CNOT10, CCDC34, NUF2, NUP85, FOXJ3, EIF1P5, SENP1, SECISBP2, OPN3, GPSM2, CENPF, BUB1, IFT70B, SLC35E1, RP11-241J12.3, CEP57L1, CDC42BPA, INSIG2, RP11-566K19.8, TINF2, RP11-462B18.1,
TEFM, MYEF2, SASS6, RBM17, OR5E1P, RXYLT1, PPIAP26, KDM8, RSPH14, SMYD2, LRRC8D, NAA60, CASD1, MYO1H, CEP78, ATP2B1, TRIM66, RCN1P1, SUCLG2P2, OTUD3, GTPBP8, AGTR1, HARS2, RP11-6J24.3, CENPN,
AC073610.5, RBBP9, PHKA2, FKTN, OR1J1, EXOSC2, NRF1, UBE2T, SH3YL1, ZNHIT6, ARMCX2, POFUT1, ZNF229, TAF9BP1, AGAP12P, CRIPT, RP11-8P13.1, ANKRD20A17P, TNPO2, FAIM, RP11-290L7.3, SMC6, SELENOS, PRPF38A, NPIPP1,
DBF4, PRAMEF19, TAS2R30, HROB, ANKRD36C, GRIK2, PIK3R3, PPIAP16, MSH3, NCKIPSD, MMP16, PAN2, RP11-7F18.1, SRSF10, PTCD3, RP1-159A19.3, ASGR2, FRMPD4, ALDH7A1, CHRNB1, NCAPG, WDR19, E2F3, ATAD5, TTC23,
CHRM3, CXCR5, KIF23, PAXBP1, ZNF574, TUBA3D, AC073063.10, DCAF1, CCDC160, RP11-139K1.2, SCTR, ESPL1, MAMLD1, HPRT1, PABPC1P7, RP11-10F11.4, CIP2A, FAM133CP, SRP68P2, HAUS8, ARHGAP11A, DYNLT1, SIN3A, DCBLD1, CENPK,
TRIM55, GDAP1, S100A11P2, RARS1P1, NBEA, ART3, KNL1, CENPE, HLTF, AC243945.1, BRCA1, TAS2R31, MND1, ERCC6, PCMT1, NOD1, COMMD10, SLIT2, NFU1, ARID2, CENPU, PTCD2, UBE3D, TUBGCP5, NTMT1,
CRK, NUDT21, AGAP9, ARMCX7P, FERRY3, INTS7, THUMPD3, SS18L2, ASPM, RP11-347C12.1, RP11-530A18.1, JAK2, PNISR, SYNCRIP, NDC80, NAAA, KATNBL1, OOEP, MSH5, WARS2, RPS15AP18, RP11-467H10.1, CIAO2A, ATP5MFP1, AC118758.1,
AL049758.2, PARP2, ZNF788P, MYL10, CETN2, TVP23BP1, INTS2, OFD1P15Y, ZNF594, PTPDC1, EIF2B5, CCDC18, RDH14, SPMIP11, RP11-407P15.1, SPAG11B, UACA, AC073052.1, SRSF11, TCF7L2, FKBP3, SYCE2, IARS1, KNTC1, HSPA14,
GOLGA2P9, SMU1, GNPNAT1, PWWP2A, HLA-T, DYNLT2B, CBFB, RASGRP4, E2F2, RP11-98J23.2, DHRS11, LSM6P2, RP11-1094M14.7, AC009060.2, BRD8, RSF1, SNX19P3, RP11-290D2.5, ARHGAP11B, PRR5-ARHGAP8, THAP9, MRPS16P1, HNRNPC, CTC-412M14.6, TTC17
